blood vessel morphogenesis
Mus musculus, Gene Ontology annotations

The process in which the anatomical structures of blood vessels are generated and organized. The blood vessel is the vasculature carrying blood.

Identifier: GO:0048514
Parent terms: is a tube morphogenesis; part of blood vessel development
Child terms with annotated genes: angiogenesis (291); vasculogenesis (93); angioblast cell migration (1); artery morphogenesis (79); venous blood vessel morphogenesis (13); coronary vasculature morphogenesis (32); retinal blood vessel morphogenesis (6); glomerulus vasculature morphogenesis (6); blood vessel lumenization (2); apoptotic process involved in blood vessel morphogenesis (6)
Aspect: biological process
Further genes annotated only to more specific terms: 381
Evidence codes: IBA biological aspect of ancestor; IDA direct assay; IEA electronic annotation; IGI genetic interaction; IMP mutant phenotype; ISO sequence orthology

Genes annotated directly (38):
- Acvrl1 (activin A receptor, type II-like 1): acts upstream of or within, IMP PMID:17530030; IMP PMID:17911384
- Ahr (aryl-hydrocarbon receptor): involved in, IMP PMID:10973493
- Amot (angiomotin): acts upstream of or within, IMP PMID:17699752
- Angpt2 (angiopoietin 2): acts upstream of or within, IMP PMID:15579434
- Cdh2 (cadherin 2): acts upstream of or within, IMP PMID:15809310
- Col4a1 (collagen, type IV, alpha 1): involved in, IEA; ISO
- Cyp1b1 (cytochrome P450, family 1, subfamily b, polypeptide 1): involved in, IMP PMID:23568032
- Edn1 (endothelin 1): acts upstream of or within, IMP PMID:7615798
- Efnb2 (ephrin B2): acts upstream of or within, IMP PMID:19571816 | involved in, IBA; IEA
- Epha2 (Eph receptor A2): acts upstream of or within, IMP PMID:19443703 | involved in, IEA
- Etv2 (ets variant 2): acts upstream of or within, IMP PMID:18462699
- Fgf10 (fibroblast growth factor 10): acts upstream of or within, IMP PMID:17560563
- Fgfr1 (fibroblast growth factor receptor 1): acts upstream of or within, IMP PMID:10373225
- Flt1 (FMS-like tyrosine kinase 1): involved in, IMP PMID:7596436; IEA
- Flt4 (FMS-like tyrosine kinase 4): involved in, IMP PMID:9794766; IEA
- Foxn1 (forkhead box N1): involved in, IMP PMID:19853842
- Gdf2 (growth differentiation factor 2): involved in, IEA; ISO
- Gja1 (gap junction protein, alpha 1): acts upstream of or within, IMP PMID:16624854
- Hif1a (hypoxia inducible factor 1, alpha subunit): acts upstream of or within, IMP PMID:9606183
- Itga7 (integrin alpha 7): acts upstream of or within, IMP PMID:16003770
- Kdr (kinase insert domain protein receptor): involved in, IEA
- Lama1 (laminin, alpha 1): involved in, IBA
- Lox (lysyl oxidase): involved in, IMP PMID:27432961
- Lrp5 (low density lipoprotein receptor-related protein 5): acts upstream of or within, IMP PMID:22272305
- Meis1 (Meis homeobox 1): acts upstream of or within, IMP PMID:15882575
- Mrtfb (myocardin related transcription factor B): acts upstream of or within, IMP PMID:16204380
- Nedd4 (neural precursor cell expressed, developmentally down-regulated 4): acts upstream of or within, IGI with Thbs1 PMID:20026598; IMP PMID:20026598
- Nr2f2 (nuclear receptor subfamily 2, group F, member 2): acts upstream of or within, IMP PMID:15875024
- Pdgfb (platelet derived growth factor subunit B): acts upstream of or within, IDA PMID:15919073; IGI with Shb PMID:15919073
- Rasa1 (RAS p21 protein activator 1): involved in, IEA; ISO
- Serpinf2 (serine (or cysteine) peptidase inhibitor, clade F, member 2): involved in, IMP PMID:18436805
- Shb (src homology 2 domain-containing transforming protein B): acts upstream of or within, IGI with Vegfa PMID:15919073; IGI with Pdgfb PMID:15919073; IMP PMID:15919073
- Slc1a1 (solute carrier family 1 (neuronal/epithelial high affinity glutamate transporter, system Xag), member 1): acts upstream of or within, IMP (part of cellular response to oxidative stress) PMID:25350110
- Sos1 (SOS Ras/Rac guanine nucleotide exchange factor 1): acts upstream of or within, IMP PMID:9030684
- Syk (spleen tyrosine kinase): involved in, IMP PMID:12522250
- Tbx1 (T-box 1): acts upstream of or within, IMP PMID:11239417
- Thbs1 (thrombospondin 1): acts upstream of or within, IGI with Nedd4 PMID:20026598 | involved in, IEA
- Vegfa (vascular endothelial growth factor A): acts upstream of or within, IDA PMID:15919073; IGI with Shb PMID:15919073; IMP PMID:16027358
